GO term: NADPH-hemoprotein reductase activity
Species: Gallus gallus
Database: Gene Ontology annotations
Description: Catalysis of the reaction: NADPH + H+ + n oxidized hemoprotein = NADP+ + n reduced hemoprotein.
Identifier: GO:0003958
Synonyms: NADPH-ferrihemoprotein reductase activity; NADPH:cytochrome c reductase activity; NADPH:cytochrome P450 reductase activity
Parent terms: is a oxidoreductase activity, acting on NAD(P)H, heme protein as acceptor
Aspect: molecular function
Evidence codes: IEA electronic annotation

Genes annotated directly (3):
- MTRR (5-methyltetrahydrofolate-homocysteine methyltransferase reductase): enables, IEA
- NDOR1 (NADPH dependent diflavin oxidoreductase 1): enables, IEA
- POR (cytochrome p450 oxidoreductase): enables, IEA
